# MP_ABNORMAL_NASAL_CAPSULE_MORPHOLOGY

Organism: Mus musculus
Source: MSigDB 2026.2.Mm, Mammalian Phenotype Ontology

any structural anomaly in the cartilage around the developing nasal cavity of the embryo

Members (18):
Alx1, Bmp7, Chuk, Ctnnb1, Dlx5, Dlx6, Fgfr2, Foxc1, Gas1, Gsc, Otx2, Pax6, Pax7, Pcsk6, Pkdcc, Ror2, Satb2, Tcof1

Exact source: MP:0004726
